Organism: Macaca mulatta
Source: Gene Ontology annotations
Aspect: molecular function
Evidence codes: IBA biological aspect of ancestor; IDA direct assay; IEA electronic annotation

Genes annotated directly (3):
- EXT1 (exostosin glycosyltransferase 1): enables, IBA
- EXTL1 (exostosin like glycosyltransferase 1): enables, IBA
- UGT1A1: enables, IDA PMID:12051676; IEA

Genes annotated directly: enables, IBA; IEA (10):
- UGT2B33 (UDP-Glucuronosyltransferase UGT2B33)
- B4GAT1 (beta-1,4-glucuronyltransferase 1)
- UGT3A2 (UDP glycosyltransferase family 3 member A2)
- LARGE1 (LARGE xylosyl- and glucuronyltransferase 1)
- LARGE2 (LARGE xylosyl- and glucuronyltransferase 2)
- LOC709132
- LOC720405 (UDP-glucuronosyltransferase 2A2)
- A0A1D5Q1A9
- UGT2A3
- LOC709234 (UDP-glucuronosyltransferase 2B19)

Genes annotated directly: enables, IEA (6):
- B3GAT3 (beta-1,3-glucuronyltransferase 3)
- UGT2B9*2
- UGT8 (UDP glycosyltransferase 8)
- EXT2 (exostosin glycosyltransferase 2)
- UGT3A1 (UDP glycosyltransferase family 3 member A1)
- CSGALNACT1 (chondroitin sulfate N-acetylgalactosaminyltransferase 1)

Further genes annotated to more specific terms (6):
- CHPF2 (chondroitin polymerizing factor 2)
- CHPF (chondroitin polymerizing factor)
- B3GAT2 (beta-1,3-glucuronyltransferase 2)
- B3GAT1 (beta-1,3-glucuronyltransferase 1)
- CHSY3 (chondroitin sulfate synthase 3)
- CHSY1 (chondroitin sulfate synthase 1)

GO term: glucuronosyltransferase activity
Catalysis of the reaction: glucuronate acceptor + UDP-alpha-D-glucuronate = acceptor beta-D-glucuronoside + H+ + UDP.
Identifier: GO:0015020
Parent terms: is a UDP-glycosyltransferase activity; is a hexosyltransferase activity
Child terms with annotated genes: galactosylgalactosylxylosylprotein 3-beta-glucuronosyltransferase activity (3); N-acetylglucosaminyl-proteoglycan 4-beta-glucuronosyltransferase activity (2); N-acetylgalactosaminyl-proteoglycan 3-beta-glucuronosyltransferase activity (4)
